Organism: Homo sapiens
Source: Enrichr library Tabula Sapiens
Set type: marker genes of a cell type
Resource: https://tabula-sapiens-portal.ds.czbiohub.org/

Genes (100):
- A2M (alpha-2-macroglobulin)
- ACTA2 (actin alpha 2, smooth muscle)
- ACTG1 (actin gamma 1)
- ADAMTS1 (ADAM metallopeptidase with thrombospondin type 1 motif 1)
- ADIRF (adipogenesis regulatory factor)
- B2M (beta-2-microglobulin)
- C11orf96 (chromosome 11 open reading frame 96)
- CALD1 (caldesmon 1)
- CEBPD (CCAAT enhancer binding protein delta)
- CST3 (cystatin C)
- DSTN (destrin, actin depolymerizing factor)
- EEF1A1 (eukaryotic translation elongation factor 1 alpha 1)
- EIF1 (eukaryotic translation initiation factor 1)
- FOS (Fos proto-oncogene, AP-1 transcription factor subunit)
- FOSB (FosB proto-oncogene, AP-1 transcription factor subunit)
- FTH1 (ferritin heavy chain 1)
- FTL (ferritin light chain)
- GADD45B (growth arrest and DNA damage inducible beta)
- H3-3B (H3.3 histone B)
- HSP90AA1 (heat shock protein 90 alpha family class A member 1)
- HTN1 (histatin 1)
- HTN3 (histatin 3)
- IFITM3 (interferon induced transmembrane protein 3)
- IGFBP5 (insulin like growth factor binding protein 5)
- IGFBP7 (insulin like growth factor binding protein 7)
- JUN (Jun proto-oncogene, AP-1 transcription factor subunit)
- LGALS1 (galectin 1)
- LPP (LIM domain containing preferred translocation partner in lipoma)
- MGP (matrix Gla protein)
- MT-ATP6 (mitochondrially encoded ATP synthase 6)
- MT-CO1 (mitochondrially encoded cytochrome c oxidase I)
- MT-CO2 (mitochondrially encoded cytochrome c oxidase II)
- MT-CO3 (mitochondrially encoded cytochrome c oxidase III)
- MT-CYB (mitochondrially encoded cytochrome b)
- MT-ND1 (mitochondrially encoded NADH dehydrogenase 1)
- MT-ND2 (mitochondrially encoded NADH dehydrogenase 2)
- MT-ND3 (mitochondrially encoded NADH dehydrogenase 3)
- MT-ND4 (mitochondrially encoded NADH dehydrogenase 4)
- MT2A (metallothionein 2A)
- MYH11 (myosin heavy chain 11)
- MYL6 (myosin light chain 6)
- MYL9 (myosin light chain 9)
- PRB3 (proline rich protein BstNI subfamily 3)
- PTMA (prothymosin alpha)
- RPL10A (ribosomal protein L10a)
- RPL11 (ribosomal protein L11)
- RPL12 (ribosomal protein L12)
- RPL13A (ribosomal protein L13a)
- RPL18 (ribosomal protein L18)
- RPL18A (ribosomal protein L18a)
- RPL19 (ribosomal protein L19)
- RPL21 (ribosomal protein L21)
- RPL28 (ribosomal protein L28)
- RPL29 (ribosomal protein L29)
- RPL3 (ribosomal protein L3)
- RPL30 (ribosomal protein L30)
- RPL32 (ribosomal protein L32)
- RPL34 (ribosomal protein L34)
- RPL35A (ribosomal protein L35a)
- RPL36 (ribosomal protein L36)
- RPL37 (ribosomal protein L37)
- RPL37A (ribosomal protein L37a)
- RPL41 (ribosomal protein L41)
- RPL5 (ribosomal protein L5)
- RPL6 (ribosomal protein L6)
- RPL7A (ribosomal protein L7a)
- RPL8 (ribosomal protein L8)
- RPL9 (ribosomal protein L9)
- RPLP1 (ribosomal protein lateral stalk subunit P1)
- RPLP2 (ribosomal protein lateral stalk subunit P2)
- RPS11 (ribosomal protein S11)
- RPS13 (ribosomal protein S13)
- RPS14 (ribosomal protein S14)
- RPS15 (ribosomal protein S15)
- RPS16 (ribosomal protein S16)
- RPS18 (ribosomal protein S18)
- RPS19 (ribosomal protein S19)
- RPS2 (ribosomal protein S2)
- RPS23 (ribosomal protein S23)
- RPS24 (ribosomal protein S24)
- RPS27 (ribosomal protein S27)
- RPS27A (ribosomal protein S27a)
- RPS28 (ribosomal protein S28)
- RPS3 (ribosomal protein S3)
- RPS4X (ribosomal protein S4 X-linked)
- RPS6 (ribosomal protein S6)
- RPS8 (ribosomal protein S8)
- RPS9 (ribosomal protein S9)
- S100A6 (S100 calcium binding protein A6)
- SLPI (secretory leukocyte peptidase inhibitor)
- SPARCL1 (SPARC like 1)
- STATH (statherin)
- TAGLN (transgelin)
- TIMP3 (TIMP metallopeptidase inhibitor 3)
- TMSB4X (thymosin beta 4 X-linked)
- TPM1 (tropomyosin 1)
- TPM2 (tropomyosin 2)
- TPT1 (tumor protein, translationally-controlled 1)
- VIM (vimentin)
- ZFP36 (ZFP36 zinc finger CCCH-type)

Gene list: Salivary Gland-pericyte Cell
